Organism: Homo sapiens
Source: Harmonizome dataset COMPARTMENTS Curated Protein Localization Evidence Scores
Set type: cellular component
Association: protein-cellular component associations by integrating evidence from manual literature curation
Measurement: association by literature curation

Genes (17):
AP1S1, AP2M1, NCALD, AP2S1, AP1G2, AFTPH, AP2A1, SGIP1, SYNRG, NECAP2, CLTCL1, CLTB, CLTC, CLTA, EPS15, EPN2, NECAP1

Gene set: clathrin vesicle coat
A clathrin coat found on a vesicle. (Gene Ontology, GO_0030125)
